Organism: Homo sapiens
Source: Harmonizome dataset DISEASES Text-mining Gene-Disease Association Evidence Scores
Set type: disease
Association: gene-disease associations from automated text-mining of biomedical literature
Measurement: association by text-mining

Genes (112):
POMC, AIRE, CYP21A2, NUDT10, CRH, REN, PTPN22, MICA, ABCD1, CTLA4, INS, NR0B1, HLA-DQA1, HLA-DRB1, CLEC16A, GAD2, TPO, SULT2A1, CIITA, ADAM3A, IFIH1, PTPN3, TG, HLA-C, CLEC2D,
OSBPL9, DDC, MC2R, NLRP1, CRHBP, NR3C1, PTPN12, PTPRD, AVP, PFKL, HSD3B1, CYP27B1, TPH1, PTPN11, MIER1, SERPINA6, UGT2B28, STXBP5, TRH, FDX1, SLC25A17, TSGA10, CYP1A2, NLRP5, HLA-DQB3,
FCRL3, CYP2A6, HYLS1, PRL, HLA-B, WDR11, HLA-DQB1, AVPR1B, SIAE, SLC5A8, CBLIF, HLA-DRB5, HLA-E, GAST, CYREN, AP1G1, PLEKHG5, GK, HSD11B2, STAR, HLA-DRB4, CD79A, HLA-A, HLA-DPB1, PDCD1,
CXCL10, NPPA, LHX4, CASR, ORM1, ABCD2, CYP3A4, MINK1, SHBG, CXCL11, PGM3, BEAN1, HIF3A, PDXP, GAD1, TRIM24, ALDOB, AAAS, SUMO4, CRHR1, CYP2D7, IFNA1, PTH, CYP2D6, NR3C2,
STAT4, SOX3, CD274, GCNT2, FLAD1, GHRH, ALDOA, CYP2C9, HESX1, C4A, TNFRSF4, FCGR3B

Set: adrenal cortical hypofunction
